microRNA set: ITPKC
Species: Homo sapiens
Database: miEAA, NPInter mature

microRNAs (1):
- hsa-miR-23a-3p
